HP_REDUCED_PROTEIN_C_ACTIVITY
Homo sapiens, MSigDB 2026.2.Hs, Human Phenotype Ontology

Reduced protein C activity. An abnormality of coagulation related to a decreased concentration of vitamin K-dependent protein C. Protein C is activated to protein Ca by thrombin bound to thrombomodulin. Activated protein C degrades factors VIIIa and Va. [https://orcid.org/0000-0002-0736-9199]

Exact source: HP:0005543

Members (10):
- ALG12 (ALG12 alpha-1,6-mannosyltransferase)
- ALG6 (ALG6 alpha-1,3-glucosyltransferase)
- ALG8 (ALG8 alpha-1,3-glucosyltransferase)
- B4GALT1 (beta-1,4-galactosyltransferase 1)
- DPM1 (dolichyl-phosphate mannosyltransferase subunit 1, catalytic)
- GGCX (gamma-glutamyl carboxylase)
- MPI (mannose phosphate isomerase)
- NGLY1 (N-glycanase 1)
- PROC (protein C, inactivator of coagulation factors Va and VIIIa)
- VKORC1 (vitamin K epoxide reductase complex subunit 1)
